Disease: Cardiomegaly
Species: Homo sapiens
Database: Comparative Toxicogenomics Database
Identifier: MESH:D006332

Marker or mechanism genes (76):
- CYP2E1 (cytochrome P450 family 2 subfamily E member 1): PMID 18725507
- GRK2 (G protein-coupled receptor kinase 2): PMID 11901213
- GSN (gelsolin): PMID 30240538
- ADRA2C (adrenoceptor alpha 2C): PMID 20083574
- PPARD (peroxisome proliferator activated receptor delta): PMID 20075336
- ITPR2 (inositol 1,4,5-trisphosphate receptor type 2): PMID 20616315
- CYP2C11: PMID 18725507
- LEPR (leptin receptor): PMID 40753433
- PIK3CG (phosphatidylinositol-4,5-bisphosphate 3-kinase catalytic subunit gamma): PMID 12963636
- REN2: PMID 12586211, 9869009
- NPPA (natriuretic peptide A): PMID 12224825, 18056528, 20886221, 21242511, 21297083
- PLD1 (phospholipase D1): PMID 15988127
- GSK3B (glycogen synthase kinase 3 beta): PMID 17901358
- FHL2 (four and a half LIM domains 2): PMID 25358972
- IL18 (interleukin 18): PMID 18660453
- APLN (apelin): PMID 30634441
- CYP4A3: PMID 18725507
- NPPB (natriuretic peptide B): PMID 15942707, 15969258, 18056528, 21565836
- GATA4 (GATA binding protein 4): PMID 16259952, 18252717
- SOD2 (superoxide dismutase 2): PMID 19293248
- SOX4 (SRY-box transcription factor 4): PMID 29394407
- IL1B (interleukin 1 beta): PMID 15302781
- CAV3 (caveolin 3): PMID 19299911
- HIF1A (hypoxia inducible factor 1 subunit alpha): PMID 15942707
- CYP1B1 (cytochrome P450 family 1 subfamily B member 1): PMID 18725507
- TRPC1 (transient receptor potential cation channel subfamily C member 1): PMID 17174323
- PLPP3 (phospholipid phosphatase 3): PMID 28982073
- FGF2 (fibroblast growth factor 2): PMID 10491406
- TNF (tumor necrosis factor): PMID 15302781, 17337591, 18034274
- NPR1 (natriuretic peptide receptor 1): PMID 20881240
- DMD (dystrophin): PMID 23297412
- RRAD (RRAD, Ras related glycolysis inhibitor and calcium channel regulator): PMID 18056528
- CAV1 (caveolin 1): PMID 17487232
- AKT1 (AKT serine/threonine kinase 1): PMID 24448315
- AOC1 (amine oxidase copper containing 1): PMID 6218830
- CYP1A1 (cytochrome P450 family 1 subfamily A member 1): PMID 18725507
- PRKCA (protein kinase C alpha): PMID 21565836
- AGTR1 (angiotensin II receptor type 1): PMID 17350036
- RBCK1 (RANBP2-type and C3HC4-type zinc finger containing 1): PMID 17121852
- TBX20 (T-box transcription factor 20): PMID 29394407
- HDAC2 (histone deacetylase 2): PMID 18625706
- ATP2A2 (ATPase sarcoplasmic/endoplasmic reticulum Ca2+ transporting 2): PMID 11679415
- BAMBI (BMP and activin membrane bound inhibitor): PMID 29394407
- CTF1 (cardiotrophin 1): PMID 18400235, 19100119
- LIF (LIF interleukin 6 family cytokine): PMID 15226216
- SHC1 (SHC adaptor protein 1): PMID 19168439
- POMC (proopiomelanocortin): PMID 19039989, 1965992, 2821097, 6088243, 8279378
- ROCK2 (Rho associated coiled-coil containing protein kinase 2): PMID 29394407
- EDN1 (endothelin 1): PMID 22198280
- PLD2 (phospholipase D2): PMID 15988127
- MYH6 (myosin heavy chain 6): PMID 31078745
- AGT (angiotensinogen): PMID 11403367, 15226216, 15851630, 15870116, 17124262
- MFN2 (mitofusin 2): PMID 17499311
- HRC (histidine rich calcium binding protein): PMID 17030629
- SLC2A4 (solute carrier family 2 member 4): PMID 22221582
- MIR21 (microRNA 21): PMID 17525252
- STAT3 (signal transducer and activator of transcription 3): PMID 10618415, 19299911, 24448315
- HTR2B (5-hydroxytryptamine receptor 2B): PMID 15302781, 19023134, 20374255
- IDH2 (isocitrate dehydrogenase (NADP(+)) 2): PMID 27469509
- CPT1B (carnitine palmitoyltransferase 1B): PMID 24330405
- GAS6 (growth arrest specific 6): PMID 19564549
- SIRT4 (sirtuin 4): PMID 27099261
- REN (renin): PMID 20429690, 20811386
- IGF1 (insulin like growth factor 1): PMID 10547078
- LEP (leptin): PMID 38906502
- SRC (SRC proto-oncogene, non-receptor tyrosine kinase): PMID 18194989
- AHR (aryl hydrocarbon receptor): PMID 24247421
- MYBPC3 (myosin binding protein C3): PMID 22189562
- SIRT6 (sirtuin 6): PMID 22335191, 35798905
- TNNT2 (troponin T2, cardiac type): PMID 17556660
- NOS3 (nitric oxide synthase 3): PMID 11504159, 12224825, 16844920, 17487232
- ADRA1B (adrenoceptor alpha 1B): PMID 11278430, 11940550
- HAND2 (heart and neural crest derivatives expressed 2): PMID 29394407
- NKX2-5 (NK2 homeobox 5): PMID 28973413
- MYOCD (myocardin): PMID 16556869
- PRKCB (protein kinase C beta): PMID 17121852

Therapeutic target genes (19):
- ADRA2A (adrenoceptor alpha 2A): PMID 20083574
- AGT (angiotensinogen): PMID 11403367, 15226216, 15851630, 15870116, 17124262
- AKAP5 (A-kinase anchoring protein 5): PMID 11248077
- CABIN1 (calcineurin binding protein 1): PMID 11248077
- CCND2 (cyclin D2): PMID 15576649
- CEBPB (CCAAT enhancer binding protein beta): PMID 29266779
- FNDC5 (fibronectin type III domain containing 5): PMID 30703374
- GLRX3 (glutaredoxin 3): PMID 16809552
- HMOX1 (heme oxygenase 1): PMID 15226216
- MIR125B2 (microRNA 125b-2): PMID 29122578
- MIR384 (microRNA 384): PMID 35510648
- MT2A (metallothionein 2A): PMID 11309296
- NOS3 (nitric oxide synthase 3): PMID 11504159, 12224825, 16844920, 17487232
- PPARA (peroxisome proliferator activated receptor alpha): PMID 22198280
- PRKAA2 (protein kinase AMP-activated catalytic subunit alpha 2): PMID 18812163
- PRKCZ (protein kinase C zeta): PMID 27094369
- SIRT6 (sirtuin 6): PMID 22335191, 35798905
- TRIM63 (tripartite motif containing 63): PMID 19168726
- UCP2 (uncoupling protein 2): PMID 25703824
